face morphogenesis (GO:0060325)
Danio rerio, FishEnrichr library GO Biological Process GeneRIF

Set type: genes linked to the term through PubMed papers that mention both

Genes (10):
gdf6a, vegfaa, wnt9a, gpc4, zic2a, wnt5b, foxi1, slc1a2b, wls, wnt4
